Set: 11207349-Supp1
Species: Homo sapiens
Database: Harmonizome dataset GeneSigDB Published Gene Signatures
Study: PMID:11207349
Link: http://genesigdb.org/genesigdb/signaturedetail.jsp?signatureId=11207349-Supp1
Set type: PubMedID
Association: gene-PubMedID associations by PubMedID of publication reporting gene signature
Measurement: association by data aggregation

Genes (44):
ACTR1A, AGO2, APEX1, C1GALT1, CAD, CBX3, CDC123, CDK4, COMT, COX6C, CTPS1, CXXC5, FOXM1, GDI2, GNAI3, ILF2, ISCU, ITGB8, KDM1A, KRT8, LRP1, MCM7, MTMR4, MX2, NT5DC2,
OAZ1, PCNA, PDGFB, PFKP, PHYH, PPP1CB, RBL2, SEPHS1, SERBP1, SLC35B1, SPHAR, ST13, TOB1, TP53BP2, VLDLR, XRCC6, YBX3, ZFP36L1, ZNF22
